# Signaling by FGFR in disease

Organism: Homo sapiens
Source: Harmonizome dataset Reactome Pathways 2014
Set type: pathway

Genes (177):
CUX1 RAF1 EGFR FGF23 KRAS TSC2 ERBB3 CAMK4 PRKCD ITPR1 FOXO3 PDGFRB FGF22 FGFR4 IL17RD SOS1 ADCY7 CBL NRG1 PRKCE NRG2 FGF5 MKNK1 PRKAR2A HRAS
ADCY9 FGF17 MAP2K2 BAD CEP43 CDKN1B GRB2 BTC IL6ST PIK3CB LCK TNRC6B PRKACG PIK3CA EGF FGFR1OP2 MYO18A ADCY1 TRIM24 FRS3 CDKN1A FGFR1 GAB2 FGF7 PIK3CD
RPS6KB2 MOV10 STAT5B PDE1B MAP2K1 MDM2 UBC PHLPP1 AGO2 MLST8 FGF9 PPP2CB STAT3 TNRC6C PDGFRA NRAS AGO1 FGF18 ZMYM2 CD28 PIK3R1 ADCY8 FGF3 SPRY2 GSK3A
FOXO1 ADCY6 MAPKAP1 PDE1A IL6 EREG TRAT1 PTEN IL6R PPP2R1A IRS2 PIK3R3 PRKAR2B ADCY4 AGO3 FYN FOXO4 FGF19 ADCY3 IRS1 PDPK1 FGFR3 FGF6 AGO4 CD86
CASP9 ADCY5 FGF4 BRAF FGF16 CHUK PDE1C YWHAB RPS27A FGF10 FGFR2 FRS2 JAK2 AKT3 STAT1 KL SHC1 PTPN11 UBA52 NR4A1 PRKAR1A STAT5A MIR26A2 KITLG PRKACB
CNTRL CD19 AKT1S1 PRKACA PHLPP2 PRKAR1B CD80 THEM4 PLCG1 AKT1 TYK2 FGF2 HBEGF PDGFA NRG3 FGF1 CREB1 ITPR3 MTOR BCR GSK3B MIR26A1 UBB GAB1 JAK1
AKT2 PRKCA KIT PDGFB PIK3R2 MAPK3 FGF8 ADCY2 CALM1 GRK2 TRIB3 NRG4 ERBB2 VAV1 ITPR2 MAPK1 PRKCG ERBB4 SRC CDK1 KLB PPP2CA CPSF6 RICTOR LRRFIP1
FGF20 TNRC6A

Link: http://www.reactome.org/PathwayBrowser/#/R-HSA-1226099
